Disease: cerebellar atrophy with seizures and variable developmental delay
Species: Homo sapiens
Database: Alliance of Genome Resources disease annotations
Description: An autosomal recessive intellectual developmental disorder characterized by cerebellar ataxia associated with atrophy of the cerebellar vermis on brain imaging, seizures, and variable developmental delay that has material basis in homozygous or compound heterozygous mutation in the CACNA2D2 gene on chromosome 3p21.
Identifier: DOID:0070741
Synonyms: CACNA2D2-related disorder; CASVDD
Parent terms: is a autosomal recessive intellectual developmental disorder; is a epilepsy; is a Developmental Disabilities; is a primary cerebellar degeneration
Evidence codes: IAGP association of genotype and phenotype

Associated genes (1):
- CACNA2D2 (calcium voltage-gated channel auxiliary subunit alpha2delta 2): implicated, IAGP
